# hgs

Organism: Homo sapiens
Source: Harmonizome dataset GeneRIF Biological Term Annotations
Set type: biological term
Association: gene-biological term associations from literature-supported statements describing functions of genes
Measurement: association by literature curation

hepatocyte growth factor-regulated tyrosine kinase substrate. The protein encoded by this gene regulates endosomal sorting and plays a critical role in the recycling and degradation of membrane receptors. The encoded protein sorts monoubiquitinated membrane proteins into the multivesicular body, targeting these proteins for lysosome-dependent degradation. [provided by RefSeq, Dec 2010] (NCBI Entrez Gene Database, 9146)

Genes (3):
- GUK1 (guanylate kinase 1)
- GSS (glutathione synthetase)
- HGS (hepatocyte growth factor-regulated tyrosine kinase substrate)
